GO term: signal transduction in response to DNA damage
Species: Dictyostelium discoideum
Database: Gene Ontology annotations
Description: A cascade of processes induced by the detection of DNA damage within a cell.
Identifier: GO:0042770
Synonyms: DNA damage response, signal transduction; response to DNA damage stimulus by intracellular signaling cascade
Parent terms: is a DNA damage response; is a intracellular signal transduction
Child terms with annotated genes: DNA damage checkpoint signaling (25)
Aspect: biological process
Evidence codes: IMP mutant phenotype

Genes annotated directly (1):
- dnapkcs (DNA-dependent protein kinase subunit): involved in, IMP (part of mitotic G1 phase; has input H2AX) PMID:16243037

Further genes annotated to more specific terms (25):
- adprt1A (NAD+ ADP-ribosyltransferase)
- atr1 (ATR subfamily protein kinase)
- cut5 (BRCT domain-containing protein)
- DDB_G0268216 (hypothetical protein)
- DDB_G0269744 (hypothetical protein)
- DDB_G0283337 (ankyrin repeat-containing protein)
- DDB_G0283749 (hypothetical protein)
- DDB_G0284139 (hypothetical protein)
- DDB_G0284175 (hypothetical protein)
- DDB_G0284227 (hypothetical protein)
- DDB_G0284387 (hypothetical protein)
- DDB_G0286539 (hypothetical protein)
- dotA (DOT1 domain-containing protein)
- fhkB (FHA domain-containing protein)
- fhkC (FHA domain-containing protein)
- fhkD (FHA domain-containing protein)
- fhkE (FHA domain-containing protein)
- hus1 (checkpoint clamp complex protein)
- ifkB (GCN2 subfamily protein kinase)
- ifkC (GCN2 subfamily protein kinase)
- mre11 (3'-5' exonuclease)
- mus81 (crossover junction endonuclease)
- rad1 (checkpoint clamp complex protein)
- rad17 (hypothetical protein)
- rad9 (component of 9-1-1 complex)
